Organism: Drosophila melanogaster
Source: FlyBase gene groups

Members (1):
- Atg10 (Autophagy-related 10)

Gene group: Atg12 transferases (ATG12T)
Identifier: FBgg0001220
Parent terms: subgroup of Ubiquitin-like protein transferases (ULT)
